# pontocerebellar hypoplasia type 6

Organism: Rattus norvegicus
Source: Alliance of Genome Resources disease annotations
Evidence codes: IEA electronic annotation

A pontocerebellar hypoplasia that is characterized by olivopontocerebellar hypoplasia and developmental delay, has material basis in autosomal recessive inheritance of mutation in the RARS2 gene.

Associated genes (1):
- Rars2 (arginyl-tRNA synthetase 2, mitochondrial): implicated via orthology, IEA based on MSR1 (Sce), RARS2 (Hsa)

Identifier: DOID:0060275
Synonyms: fatal infantile encephalopathy with mitochondrial respiratory chain defects; PCH6; RARS2-RELATED CONDITION
Parent terms: is a pontocerebellar hypoplasia
